Organism: Xenopus laevis
Source: Gene Ontology annotations
Aspect: biological process
Evidence codes: ISS sequence or structural similarity

Genes annotated directly (2):
- znf703.L (zinc finger protein 703 L homeolog): acts upstream of or within, ISS
- znf703.S (zinc finger protein 703 S homeolog): acts upstream of or within, ISS

Further genes annotated to more specific terms (2):
- tmx1.L (thioredoxin-related transmembrane protein 1 L homeolog)
- tmx1.S (thioredoxin-related transmembrane protein 1 S homeolog)

GO term: negative regulation of homotypic cell-cell adhesion
Any process that stops, prevents, or reduces the frequency, rate, or extent of homotypic cell-cell adhesion.
Identifier: GO:0034111
Parent terms: is a negative regulation of cell-cell adhesion; is a regulation of homotypic cell-cell adhesion
Regulates: negatively regulates homotypic cell-cell adhesion
Child terms with annotated genes: negative regulation of platelet aggregation (2)
